# EXOC6B

Organism: Homo sapiens
Source: miEAA, miRTarBase mature

microRNAs (8):
- hsa-miR-25-3p
- hsa-miR-484
- hsa-miR-6849-3p
- hsa-miR-7977
- hsa-miR-6516-3p
- hsa-miR-26b-5p
- hsa-miR-331-3p
- hsa-miR-5588-3p
